Organism: Homo sapiens
Source: Human Protein Atlas

Genes (145):
ABCB10, AHSP, ALAD, ALAS2, ALG10, ANK1, ANKLE1, ARHGAP19, ATAD5, C9orf40, CA1, CASP2, CDC25A, CEP135, CHAMP1, COPS3, CPOX, CR1L, CTCF, DCAF12, DDX11, DMTN, EMID1, ENSG00000284931, EPB42,
EPOR, ERMAP, EXO1, FAM178B, FBXO7, FECH, FEN1, FLCN, GATA1, GLRX5, GYPA, GYPB, GYPC, GYPE, H1-3, H1-4, H1-5, H2AC11, H2AC12, H2AC13, H2AC14, H2AC15, H2AC16, H2AC17, H2AC20,
H2AC21, H2AC4, H2BC10, H2BC12, H2BC13, H2BC14, H2BC17, H2BC3, H2BC7, H2BC9, H3C11, H3C13, H3C2, H3C3, H3C7, H3C8, H4C1, H4C12, H4C13, H4C2, H4C3, H4C4, H4C5, H4C6, H4C9,
HAGH, HBA1, HBA2, HBB, HBD, HBM, HBQ1, HMBS, HPS4, IFIT1B, IL40, KLF1, LDB1, MCM10, MCM2, MCM3, MCM4, METAP2, METTL13, MFSD2B, MIMS2, MINPP1, MKRN1, MYBL2, MYL4,
NUP62CL, OR10Z1, ORC1, PCLAF, POLE2, POLE3, POU4F3, PRDX2, RAD23A, RBBP4, RBM38, RFC1, RFC3, RFESD, RHAG, RHCE, RHD, RNF123, SKA1, SLC22A16, SLC25A21, SLC4A1, SMIM1, SNCA, SPTA1,
TANGO2, TFRC, TMCC2, TMEM14B, TRIM10, TSLIG3B, TSPAN17, TSPO2, UBAC1, UGGT1, UROD, UROS, USP14, WDHD1, XRCC2, YPEL4, ZFPM1, ZMYND8, ZNF492, ZNF620

Gene class: Single cell expression cluster 66: Erythroid cells - Erythroid differentiation and maturation
